Organism: Caenorhabditis elegans
Source: WormBase anatomy annotations

Genes expressed here (8):
- myrf-2 (Myelin regulatory factor homolog 2, N-terminal): WBPaper00040986
- rbm-26 (C3H1-type domain-containing protein;RRM domain-containing protein): WBPaper00040986
- lin-12 (lin-12/Notch intracellular domain): WBPaper00002277; WBPaper00039902 | enriched, WBPaper00061340
- nhr-25 (Nuclear hormone receptor family member nhr-25): WBPaper00004124
- mcm-4 (DNA replication licensing factor mcm-4): WBPaper00037904
- zip-8 (bZIP transcription factor 8): WBPaper00040986
- ahr-1 (Aryl hydrocarbon receptor protein 1): WBPaper00013450 | enriched, WBPaper00061340
- lin-26 (Transcription factor lin-26): WBPaper00002551 | enriched, WBPaper00061340

Genes expressed here: enriched, WBPaper00061340 (297):
txdc-12.2 B0198.3 nhr-221 let-653 cpg-24 dre-1 dsl-6 C24H10.3 bli-6 rabr-1 pmpl-1 inx-12 F55H12.7 dpy-11 sqt-3 bus-18 R09A8.5 T23F11.4 nhr-146 F10G8.8 F01G10.9 T19B10.5 gln-1 lelo-2 C29E4.15
F55C9.5 Y50E8A.1 nhr-44 cpn-2 sma-9 H40L08.2 T23B3.2 F56A8.9 C05C8.7 ttyh-1 M60.4 srv-34 srlf-31 irx-1 serp-1.1 C17G1.5 aco-1 ugt-58 alh-10 W04H10.6 nhr-35 Y6D1A.2 faxc-1 dlc-2 mab-31
sptf-1 ven-1 nhr-90 fbxa-169 fln-2 hgo-1 vab-10 F57B9.1 F32H2.6 nhr-163 ztf-27 Y51H4A.24 fbxa-90 T10G3.3 sym-1 ifb-1 gcy-21 col-183 F53B3.5 frl-1 ret-1 klp-4 dsl-3 R05D3.9 ZC518.8
nhr-23 ugt-20 DC2.5 Y43F8B.22 ajm-1 C27F2.7 ncx-3 K08H2.10 tes-1 noah-2 idh-1 Y46H3C.5 acly-1 clc-5 clc-8 gap-3 sma-5 F31E9.6 sym-2 mdl-1 gmeb-2 comt-4 col-99 txdc-12.1 dpy-18
inx-5 F14F3.4 AH6.3 fah-1 H12D21.10 Y57G11C.31 vab-19 F10E9.11 mps-2 T23B5.4 C09F9.2 F40G12.5 M18.3 tlp-1 gtnt-2 madd-2 igcm-4 Y37E3.30 C37E2.2 ncs-5 T19B10.2 ref-2 tag-273 taf-11.2 C46C2.6
F37C4.4 C26B9.3 F32D1.3 F26F4.8 D1005.2 gap-2 F25E5.8 nhr-126 ctg-1 C30F12.4 rnt-1 cutl-2 C10B5.3 lpr-7 lin-24 ztf-26 C31C9.6 Y43F8B.9 C44C1.1 trap-2 rml-4 F59C12.4 F17C8.9 Y47D9A.1 gmap-1
inx-13 peb-1 ifbp-1 fbxb-57 F53F1.2 clec-1 jac-1 R03H10.2 clc-6 vab-15 mpst-3 tmem-39 clc-2 cgef-1 asns-2 C11H1.9 C25E10.12 lpr-3 grd-6 hmr-1 M03F4.6 lpin-1 ptr-15 C54D1.7 acbp-3
mab-21 D1022.4 fbxc-52 Y77E11A.23 C14H10.2 dpy-7 nsy-4 K04G2.9 K10D6.3 dpy-3 T14B4.5 T04G9.4 pot-2 bam-2 gtnt-21 rnf-145 dpy-17 cylc-2 mup-4 gly-6 fbxc-40 wts-1 Y64G10A.7 cpin-1 acn-1
cki-2 erd-2.1 nhr-66 dhs-27 ceeh-1 pdi-2 igcm-3 C16C4.18 pah-1 fasn-1 T09F5.1 sma-1 rml-5 nab-1 K10B4.3 K02E10.4 mlt-8 mua-3 hch-1 mex-3 K01A2.5 let-4 dlg-1 C53A5.16 ech-7
ncam-1 F55C9.3 cpd-1 idpp-16 flp-33 cutl-20 fkb-7 Y110A2AL.4 clec-196 rml-3 npr-37 rig-3 cyp-33E1 str-31 nhr-22 mec-8 nhr-34 ham-2 dpy-2 gtnt-51 K09G1.1 Y62E10A.19 prx-5 nhx-1 gpdh-1
F32D8.13 kpc-1 Y43F8B.2 K01A2.4 ras-2 F56C11.5 wrt-10 sdz-26 dpy-14 lin-1 noah-1 W09D10.5 mboa-3 K11D12.11 M04C3.5 Y55D5A.3 gldi-7 col-101 F14B8.6 fbn-1 dhhc-4 tol-1 vab-3 T27E4.7 mlt-7
cpg-20 F36G3.1 mlt-11 R148.5 T01D1.8 tth-1 frm-7 nhr-161 F21G4.1 dbd-2 Y51A2D.21 ZK1290.13 dpy-10 Y106G6D.8 spe-46 hrg-1 pod-2 Y38E10A.17 act-4 nhr-58 ifa-3 F31C3.6

Structure: W cell
Postembryonic neuroblast, analogous to Pn.a cells, also known as P0.
Identifier: WBbt:0004583
Parent terms: is a blast cell
